# Glycine Measurement

Organism: Homo sapiens
Source: Harmonizome dataset DisGeNET Gene-Phenotype Associations
Set type: phenotype
Association: gene-phenotype associations curated from genetic association studies
Measurement: genetic association by data aggregation from genome-wide association and other genetic association studies

Genes (27):
- ARL15 (ARF like GTPase 15)
- PKD1L2 (polycystin 1 like 2 (gene/pseudogene))
- SLC22A3 (solute carrier family 22 member 3)
- GLDC (glycine decarboxylase)
- PSPH (phosphoserine phosphatase)
- NIPSNAP2 (nipsnap homolog 2)
- SPRYD4 (SPRY domain containing 4)
- ADGRV1 (adhesion G protein-coupled receptor V1)
- ABO (ABO, alpha 1-3-N-acetylgalactosaminyltransferase and alpha 1-3-galactosyltransferase)
- GRK6 (G protein-coupled receptor kinase 6)
- TUBGCP4 (tubulin gamma complex component 4)
- PTPRD (protein tyrosine phosphatase receptor type D)
- GLS2 (glutaminase 2)
- ACADM (acyl-CoA dehydrogenase medium chain)
- FGG (fibrinogen gamma chain)
- ERBB4 (erb-b2 receptor tyrosine kinase 4)
- ALDH1L1 (aldehyde dehydrogenase 1 family member L1)
- UNC80 (unc-80 subunit of NALCN channel complex)
- KPNB1 (karyopherin subunit beta 1)
- CPS1 (carbamoyl-phosphate synthase 1)
- PHGDH (phosphoglycerate dehydrogenase)
- KLKB1 (kallikrein B1)
- REEP3 (receptor accessory protein 3)
- AQP9 (aquaporin 9)
- ALDH1A2 (aldehyde dehydrogenase 1 family member A2)
- MAST3 (microtubule associated serine/threonine kinase 3)
- UHRF2 (ubiquitin like with PHD and ring finger domains 2)

Link: https://www.disgenet.org/browser/0/1/0/C0523677
